Organism: Homo sapiens
Source: Rat Genome Database disease ontology annotations
Evidence codes: IAGP association of genotype and phenotype

Genes annotated directly (1):
- PEX2 (peroxisomal biogenesis factor 2): IAGP from ClinVar; IAGP from OMIM; IAGP from ClinVar PMID:10528859; 1 more

Disease: peroxisome biogenesis disorder 5B
A peroxisomal biogenesis disorder that is characterized by the overlapping phenotypes of neonatal adrenoleukodystrophy and infantile Refsum disease and that has material basis in homozygous or compound heterozygous mutation in the PEX2 gene on chromosome 8q21.
Identifier: DOID:0081434
Synonyms: PBD5B
Parent terms: is a autosomal recessive disease; is a peroxisomal biogenesis disorder
